GO term: negative regulation of apoptotic process
Species: Saccharomyces cerevisiae S288C
Database: Gene Ontology annotations
Description: Any process that stops, prevents, or reduces the frequency, rate or extent of cell death by apoptotic process.
Identifier: GO:0043066
Synonyms: anti-apoptosis; down regulation of apoptosis; down-regulation of apoptosis; downregulation of apoptosis
Parent terms: is a regulation of apoptotic process; is a negative regulation of programmed cell death
Regulates: negatively regulates apoptotic process
Child terms with annotated genes: negative regulation of apoptotic signaling pathway (1)
Aspect: biological process
Evidence codes: IBA biological aspect of ancestor; IDA direct assay; IEA electronic annotation; IMP mutant phenotype

Genes annotated directly (6):
- STM1 (Stm1p): involved in, IDA PMID:11514626
- BIR1 (survivin): involved in, IBA
- BMH1 (14-3-3 family protein BMH1): involved in, IMP PMID:22785534; IEA
- BMH2 (14-3-3 family protein BMH2): involved in, IMP PMID:22785534; IEA
- FYV10 (glucose-induced degradation complex subunit FYV10): involved in, IMP PMID:18355271
- SNO1 (putative pyridoxal 5'-phosphate synthase): involved in, IMP PMID:18355271

Further genes annotated to more specific terms (1):
- HXK2 (hexokinase 2)
